negative regulation of monocyte differentiation
Mus musculus, Gene Ontology annotations

Any process that stops, prevents, or reduces the frequency, rate or extent of monocyte differentiation.

Identifier: GO:0045656
Synonyms: down regulation of monocyte differentiation; down-regulation of monocyte differentiation; downregulation of monocyte differentiation
Parent terms: is a negative regulation of myeloid leukocyte differentiation; is a regulation of monocyte differentiation
Regulates: negatively regulates monocyte differentiation
Aspect: biological process
Evidence codes: IEA electronic annotation; IMP mutant phenotype; ISO sequence orthology; ISS sequence or structural similarity

Genes annotated directly (7):
- Inpp5d (inositol polyphosphate-5-phosphatase D): acts upstream of or within, IMP PMID:9620849
- Cdk6 (cyclin dependent kinase 6): involved in, ISS; IEA; ISO
- Gpr68 (G protein-coupled receptor 68): acts upstream of or within, IMP (negatively regulates monocyte differentiation) PMID:19479052
- Myc (Myc proto-oncogene, bHLH transcription factor): involved in, ISS; ISO
- Zbtb46 (zinc finger and BTB domain containing 46): acts upstream of or within, IMP PMID:22615127
- Apcs (amyloid P component, serum): involved in, IEA; ISO
- Hoxa7 (homeobox A7): involved in, IEA; ISO
